GO0033138 positive regulation of peptidyl serine phosphorylation
Homo sapiens, miEAA, miRWalk GO mature

microRNAs (146):
- hsa-let-7a-5p
- hsa-let-7b-5p
- hsa-let-7c-5p
- hsa-let-7f-5p
- hsa-miR-1-3p
- hsa-miR-101-3p
- hsa-miR-103a-3p
- hsa-miR-106a-5p
- hsa-miR-106b-5p
- hsa-miR-107
- hsa-miR-122-5p
- hsa-miR-1229-3p
- hsa-miR-124-3p
- hsa-miR-125a-5p
- hsa-miR-125b-5p
- hsa-miR-126-3p
- hsa-miR-128-3p
- hsa-miR-1303
- hsa-miR-1307-3p
- hsa-miR-130a-3p
- hsa-miR-132-3p
- hsa-miR-133a-3p
- hsa-miR-133b
- hsa-miR-134-5p
- hsa-miR-136-5p
- hsa-miR-137-3p
- hsa-miR-140-5p
- hsa-miR-143-3p
- hsa-miR-145-5p
- hsa-miR-147a
- hsa-miR-148a-3p
- hsa-miR-148b-3p
- hsa-miR-149-3p
- hsa-miR-149-5p
- hsa-miR-150-5p
- hsa-miR-153-3p
- hsa-miR-155-5p
- hsa-miR-15a-5p
- hsa-miR-15b-5p
- hsa-miR-16-5p
- hsa-miR-17-5p
- hsa-miR-181a-5p
- hsa-miR-181b-5p
- hsa-miR-181c-5p
- hsa-miR-181d-5p
- hsa-miR-182-5p
- hsa-miR-183-5p
- hsa-miR-185-5p
- hsa-miR-186-5p
- hsa-miR-187-3p
- hsa-miR-18a-5p
- hsa-miR-191-5p
- hsa-miR-192-5p
- hsa-miR-193b-3p
- hsa-miR-195-5p
- hsa-miR-196b-5p
- hsa-miR-199a-3p
- hsa-miR-199a-5p
- hsa-miR-19a-3p
- hsa-miR-19b-3p
- hsa-miR-200b-3p
- hsa-miR-200c-3p
- hsa-miR-203a-3p
- hsa-miR-204-5p
- hsa-miR-205-5p
- hsa-miR-206
- hsa-miR-20a-5p
- hsa-miR-20b-5p
- hsa-miR-21-5p
- hsa-miR-211-5p
- hsa-miR-215-5p
- hsa-miR-216a-5p
- hsa-miR-218-5p
- hsa-miR-223-3p
- hsa-miR-224-5p
- hsa-miR-23b-3p
- hsa-miR-24-2-5p
- hsa-miR-24-3p
- hsa-miR-26a-5p
- hsa-miR-26b-5p
- hsa-miR-27a-3p
- hsa-miR-296-5p
- hsa-miR-29a-3p
- hsa-miR-29b-3p
- hsa-miR-29c-3p
- hsa-miR-302a-3p
- hsa-miR-302b-3p
- hsa-miR-302c-3p
- hsa-miR-302d-3p
- hsa-miR-30a-5p
- hsa-miR-31-5p
- hsa-miR-320a-3p
- hsa-miR-320c
- hsa-mir-328
- hsa-miR-328-3p
- hsa-miR-330-3p
- hsa-miR-330-5p
- hsa-miR-331-3p
- hsa-miR-335-5p
- hsa-miR-340-5p
- hsa-miR-346
- hsa-miR-34a-5p
- hsa-miR-34b-3p
- hsa-miR-34b-5p
- hsa-miR-34c-5p
- hsa-miR-361-5p
- hsa-miR-365a-3p
- hsa-miR-372-3p
- hsa-miR-373-3p
- hsa-miR-375-3p
- hsa-miR-377-3p
- hsa-miR-378a-3p
- hsa-miR-378a-5p
- hsa-miR-379-5p
- hsa-miR-383-5p
- hsa-miR-423-5p
- hsa-miR-424-5p
- hsa-miR-425-5p
- hsa-miR-429
- hsa-miR-449a
- hsa-miR-449b-5p
- hsa-miR-451a
- hsa-miR-484
- hsa-miR-503-5p
- hsa-miR-504-5p
- hsa-mir-520c
- hsa-miR-520c-3p
- hsa-miR-520g-3p
- hsa-miR-520h
- hsa-miR-562
- hsa-miR-608
- hsa-miR-630
- hsa-miR-633
- hsa-miR-7-5p
- hsa-miR-708-5p
- hsa-miR-744-5p
- hsa-miR-760
- hsa-miR-769-3p
- hsa-miR-769-5p
- hsa-miR-877-3p
- hsa-miR-9-5p
- hsa-miR-92a-3p
- hsa-miR-93-3p
- hsa-miR-93-5p
- hsa-miR-96-5p
- hsa-miR-98-5p
